Neuronal acetylcholine receptor alpha-4 (CHRNA4)
Therapeutic Target Database, successful target

Gene: CHRNA4
Synonyms: Nicotinic acetylcholine receptor alpha4; CHRNA4; Alpha-4 nAChR
Class: Neurotransmitter receptor
Function: After binding acetylcholine, the AChR responds by an extensive change in conformation that affects all subunits and leads to opening of an ion-conducting channel across the plasmamembrane permeable to sodium ions.

Drugs by highest clinical status
Approved: Trimethaphan (antagonist); Pentolinium (antagonist)
Phase 3: CYTISINE (inhibitor)
Discontinued in Phase 2: ABT-594 (agonist); ABT-418 (agonist)
Terminated: HOMOEPIBATIDINE (inhibitor)
Investigative: N-methyl-2-(pyridin-3-yloxy)ethanamine (inhibitor); N-methyl-4-(pyridin-3-yl)but-3-yn-1-amine (inhibitor); N,N-dimethyl-4-(pyridin-3-yl)but-3-yn-1-amine (inhibitor); N-methyl-N-(pyridin-3-ylmethyl)ethanamine (inhibitor); N,N-dimethyl-2-(pyridin-3-yloxy)ethanamine (inhibitor); CMI-489 (inhibitor); N-ethyl-N-methyl-4-(pyridin-3-yl)but-3-yn-1-amine (inhibitor); 6'-methylepibatidine (inhibitor); N,N-dimethyl(pyridin-3-yl)methanamine (inhibitor); Predicentrine methiodide (inhibitor); 3-[2-(N,N,N-trimethylammonium)ethoxy]pyridine (inhibitor); BOLDINE (inhibitor); (2S,3S)-2-Phenyl-3,5,5-trimethylmorpholin-2-ol (inhibitor); (2S,3S)-2-(m-Tolyl)-3,5,5-trimethylmorpholin-2-ol (inhibitor); Barbituric acid derivative (antagonist); 4-(4-butylpiperidin-1-yl)-1-o-tolylbutan-1-one (inhibitor)
